AVPR2 (Homo sapiens): relations recorded in curated interaction databases

AVPR2 interacts with ABCB8 (BioGRID) [PMID 33961781]; ABHD17B (BioGRID) [PMID 33961781]; AGTR1 (HPRD) [PMID 12473660]; ALG10 (BioGRID) [PMID 33961781]; ALG3 (BioGRID) [PMID 33961781]; ARRB2 (BIND/BioGRID/HPRD) [PMID 12473660, 15782195, 16093556]; ARRDC4 (IntAct/BioGRID) [PMID 23236378]; ARV1 (BioGRID) [PMID 33961781]; ATL2 (BioGRID) [PMID 33961781]; ATM (BioGRID) [PMID 33961781]; ATP13A3 (BioGRID) [PMID 33961781]; ATP2B2 (BioGRID) [PMID 33961781]; ATP2B3 (BioGRID) [PMID 33961781]; ATP2B4 (BioGRID) [PMID 33961781]; ATP8B2 (BioGRID) [PMID 33961781]; ATRIP (BioGRID) [PMID 33961781]; AVP (BioGRID/HPRD) [PMID 10644689, 11857925]; BLK (BioGRID) [PMID 33961781]; BRAT1 (BioGRID) [PMID 33961781]; BTAF1 (BioGRID) [PMID 33961781]; C1QA (BIND) [PMID 15782195, 16093556]; C1QTNF1 (BioGRID/HPRD) [PMID 12409230]; CERS6 (BioGRID) [PMID 33961781]; CHPT1 (BioGRID) [PMID 33961781]; CIP2A (BioGRID) [PMID 33961781].
AVPR2 interacts with CLCN3 (BioGRID) [PMID 33961781]; CLTC (BioGRID) [PMID 23236378]; COMT (IntAct/BioGRID) [PMID 32296183]; COQ5 (BioGRID) [PMID 33961781]; DERL1 (BioGRID) [PMID 18048502]; DNAAF5 (BioGRID) [PMID 33961781]; DPY19L1 (BioGRID) [PMID 33961781]; DYM (BioGRID) [PMID 33961781]; ELOVL2 (BioGRID) [PMID 33961781]; EXOC2 (BioGRID) [PMID 33961781]; EXOC3 (BioGRID) [PMID 33961781]; FADS1 (BioGRID) [PMID 33961781]; FAM20B (BioGRID) [PMID 33961781]; FANCA (BioGRID) [PMID 33961781]; FASTKD1 (BioGRID) [PMID 33961781]; FITM2 (BioGRID) [PMID 33961781]; FNDC3A (BioGRID) [PMID 33961781]; FPGS (BioGRID) [PMID 33961781]; FXYD6 (BioGRID) [PMID 32296183]; GJA1 (BioGRID) [PMID 33961781]; GLMN (BioGRID) [PMID 33961781]; GNAS (BioGRID/HPRD) [PMID 8621513, 15782186]; GNB1 (BioGRID) [PMID 15782186]; GNG2 (BioGRID) [PMID 15782186]; GOLGA5 (BioGRID) [PMID 33961781].
AVPR2 interacts with GOLPH3 (BioGRID) [PMID 33961781]; GPR89A (BioGRID) [PMID 33961781]; GPR89B (BioGRID) [PMID 33961781]; GRK5 (BioGRID/HPRD) [PMID 10858434]; GXYLT2 (BioGRID) [PMID 33961781]; HAUS7 (BioGRID) [PMID 33961781]; HGS (BioGRID) [PMID 15944737, 23236378]; HMGCR (BioGRID) [PMID 33961781]; INTS1 (BioGRID) [PMID 33961781]; INTS12 (BioGRID) [PMID 33961781]; IPO11 (BioGRID) [PMID 33961781]; IPO8 (BioGRID) [PMID 33961781]; JPH1 (BioGRID) [PMID 33961781]; MACO1 (BioGRID) [PMID 33961781]; MAD2L2 (BioGRID) [PMID 33961781]; MAPK1 (HPRD) [PMID 12473660]; MAPK3 (BioGRID/HPRD) [PMID 12473660]; MAVS (BioGRID) [PMID 33961781]; MFSD5 (BioGRID) [PMID 33961781]; MFSD8 (BioGRID) [PMID 33961781]; MRS2 (BioGRID) [PMID 33961781]; MT-ATP8 (BioGRID) [PMID 33961781]; MZT2B (BioGRID) [PMID 33961781]; NARS2 (BioGRID) [PMID 33961781]; NDUFB8 (BioGRID) [PMID 33961781].
AVPR2 interacts with NOP9 (BioGRID) [PMID 33961781]; NR2F2 (BioGRID) [PMID 33961781]; NUP43 (BioGRID) [PMID 26912792]; OSBPL8 (BioGRID) [PMID 33961781]; PAQR3 (BioGRID) [PMID 33961781]; PDK1 (BioGRID) [PMID 33961781]; PDS5A (BioGRID) [PMID 33961781]; PDXDC1 (BioGRID) [PMID 33961781]; PIGM (BioGRID) [PMID 33961781]; PIGN (BioGRID) [PMID 33961781]; PIGW (BioGRID) [PMID 33961781]; POMK (BioGRID) [PMID 33961781]; RINT1 (BioGRID) [PMID 33961781]; SC5D (BioGRID) [PMID 33961781]; SELENOT (BioGRID) [PMID 33961781]; SERINC1 (BioGRID) [PMID 33961781]; SLC19A2 (BioGRID) [PMID 33961781]; SLC25A46 (BioGRID) [PMID 33961781]; SLC30A5 (BioGRID) [PMID 33961781]; SLC30A6 (BioGRID) [PMID 33961781]; SLC35F1 (BioGRID) [PMID 33961781]; SLC35F5 (BioGRID) [PMID 33961781]; SLC39A10 (BioGRID) [PMID 33961781]; SLC41A1 (IntAct/BioGRID) [PMID 32296183]; SLC5A3 (BioGRID) [PMID 33961781].
AVPR2 interacts with SLC7A2 (BioGRID) [PMID 33961781]; SPPL3 (BioGRID) [PMID 33961781]; ST7 (BioGRID) [PMID 33961781]; STARD3 (BioGRID) [PMID 33961781]; STK17B (BioGRID) [PMID 33961781]; STUB1 (BioGRID) [PMID 20974815]; SURF4 (BioGRID) [PMID 33961781]; SYNGR2 (BioGRID) [PMID 33961781]; TCAF2 (BioGRID) [PMID 33961781]; THADA (BioGRID) [PMID 33961781]; TMED1 (BioGRID) [PMID 33961781]; TMEM160 (BioGRID) [PMID 33961781]; TMEM245 (BioGRID) [PMID 33961781]; TNFRSF10B (BioGRID) [PMID 33961781]; TNPO2 (BioGRID) [PMID 33961781]; TTK (BioGRID) [PMID 33961781]; TUBGCP2 (BioGRID) [PMID 33961781]; TUBGCP4 (BioGRID) [PMID 33961781]; VARS2 (BioGRID) [PMID 33961781]; VCP (BioGRID) [PMID 18048502]; VPS8 (BioGRID) [PMID 33961781]; XPO4 (BioGRID) [PMID 33961781]; XPO6 (BioGRID) [PMID 33961781]; XPO7 (BioGRID) [PMID 33961781]; YIPF3 (BioGRID) [PMID 33961781].
AVPR2 interacts with ZMYM4 (BioGRID) [PMID 33961781].